Relations of Homo sapiens TCIRG1 in MSigDB transcription factor motif sets, through Pathway Commons

TCIRG1 has its expression controlled by ETV4; IRF1; IRF2; IRF8; MAZ; SP1; SPI1; STAT1; STAT2.